Organism: Canis lupus familiaris
Source: Gene Ontology annotations
Aspect: biological process
Evidence codes: IEA electronic annotation

Genes annotated directly (2):
- EVL (Enah/Vasp-like): involved in, IEA
- PLEK (pleckstrin): involved in, IEA

Further genes annotated to more specific terms (282):
A0A8I3N0P9, A0A8I3NXL7, A0A8I3P6S3, A0A8I3Q4R3, A0A8I3RV69, ABCA1, ABL1, ACE2, ADCY7, AGT, AKIRIN1, ALOX15, AMBRA1, ANKRD53, ANLN, APOA1, ARAP1, ARHGAP35, ARHGEF10, ARHGEF10L, ATG2A, ATM, ATP13A2, ATR, AVIL,
BAIAP2, BAIAP2L1, BAIAP2L2, BBC3, BDNF, BMP7, BTK, CAPRIN1, CARMIL1, CAV1, CCDC15, CCDC88A, CCL21, CCL26, CCP110, CD36, CDC42, CDC42EP1, CDC42EP2, CDC42EP3, CDC42EP4, CDC42EP5, CDH5, CDK2, CDK5RAP2,
CEP120, CEP135, CEP295, CHEK2, CHMP2A, CKAP5, CLDN5, CLIP1, CLSTN2, CLSTN3, CLU, CNOT1, CNOT6, CNTNAP2, COBL, COL16A1, CPAP, CRACD, CRB3, CROCC, CSF2, CSF3, CTTN, CUX2, DCTN1,
DEF8, DHX33, DOCK11, DRG1, DSG3, DYNC1H1, EIF4G1, EMILIN1, ENTR1, EPHA1, EPHA2, EPHB1, EPHB2, EPHB3, EPS8, EPS8L1, EPS8L2, EPS8L3, F2RL1, FCHSD1, FCHSD2, FER, FERMT1, FERMT2, FES,
FHOD1, FHOD3, FLOT1, FNIP1, FNIP2, GDF2, GHRL, GIT1, GNL3L, GPR65, GRID2, GSK3B, HAP1, HAS3, HDAC6, HGS, HIP1R, HRAS, HSP90AA1, HSPA1A, ICE1, IFT20, IFT88, IL1RAP, IL5,
IRX3, ISG15, KCTD10, KCTD17, LATS1, LATS2, LGALS3, LIMA1, LIMCH1, LIMK1, LMOD1, LMOD2, LOC106558389, LOC119877792, LOC475831, LOC479600, LOC610407, LPAR1, LRRC4B, LRSAM1, LRTM2, MAPK15, MARCHF5, MARK4, MAVS,
MED25, MIEN1, MMP1, MMP3, MNS1, MSTN, MTSS1, MYD88, MYO3A, MYO3B, MYOC, NAV3, NCK1, NCK2, NCKAP1, NDEL1, NEK7, NEURL1, NF2, NPHP4, NRP1, NUMA1, NUP62, OCLN, OR6A2,
PALM, PAN2, PAN3, PDE4DIP, PFN1, PFN2, PFN3, PIEZO1, PIP4K2A, PIP4K2B, PLEKHM1, POPDC1, PPM1E, PPP1R35, PPP2CA, PRKCE, PRKD1, PSRC1, PTK2B, PTPN22, PTPRJ, PYCARD, RAB11FIP3, RAC1, RAC2,
RAC3, RALA, RALB, RAP2A, RAPGEF3, RASIP1, RGCC, RHOC, RPS3, SASS6, SAXO1, SDC1, SDC4, SEMA4A, SEPTIN7, SERPINF2, SH3PXD2B, SKAP1, SLAIN1, SLAIN2, SLF1, SLF2, SLITRK1, SLITRK2, SLITRK3,
SLITRK4, SLITRK5, SLITRK6, SLX1A, SMAD4, SNCA, SNX18, SNX4, SNX7, SNX9, SPAG5, SRPX2, STAM, STIL, STK26, STUB1, STX18, SUB1, SYK, SYNDIG1, SYNPO, SYNPO2, SYNPO2L, TAPT1, TBX5,
TERF1, TESK1, TGFB1, TGFB3, THY1, TLR4, TLR9, TMEM216, TNF, TPPP2, TPPP3, TPR, TRABD2B, TRIM32, TRIM65, TSC1, TSG101, TWF2, USP16, USP50, VASP, VCP, VEGFA, VIL1, VPS4A,
VSTM5, WASF2, WIPI1, WNT1, WRAP73, ZDHHC5, ZMYND10

GO term: positive regulation of cellular component biogenesis
Any process that activates or increases the frequency, rate or extent of cellular component biogenesis, a process that results in the biosynthesis of constituent macromolecules, assembly, and arrangement of constituent parts of a cellular component.
Identifier: GO:0044089
Parent terms: is a regulation of cellular component biogenesis; is a positive regulation of cellular process
Regulates: positively regulates cellular component biogenesis
Child terms with annotated genes: positive regulation of protein-containing complex assembly (112); positive regulation of heterochromatin formation (2); positive regulation of actin filament bundle assembly (37); positive regulation of ribosome biogenesis (1); positive regulation of inclusion body assembly (1); positive regulation of plasma membrane bounded cell projection assembly (64); positive regulation of hyaluranon cable assembly (2); positive regulation of extracellular matrix assembly (4); positive regulation of cell junction assembly (45); positive regulation of organelle assembly (52); positive regulation of exosomal secretion (8); positive regulation of t-circle formation (1)
